Organism: Homo sapiens
Source: Enrichr library Rummagene transcription factors
Set type: gene sets mined from supplementary tables of open-access papers
Resource: https://rummagene.com/

Genes (1775):
AAK1, AARS1, AARS2, ABCE1, ABCF1, ABCF2, ABCF2-H2BK1, ABHD10, ABHD14B, ABHD16A, ABI3, ABR, ACAA1, ACAA2, ACADSB, ACADVL, ACAP1, ACAP2, ACAT1, ACAT2, ACBD3, ACIN1, ACLY, ACO2, ACOT1,
ACOT2, ACOT9, ACP1, ACSF3, ACSL3, ACSL4, ACSS1, ACTB, ACTBL2, ACTG1, ACTL6A, ACTN1, ACTN4, ACTR1B, ACTR2, ACTR3, ADA, ADAR, ADD1, ADD3, ADH5, ADK, ADO, ADRM1, ADSL,
ADSS2, AFG3L2, AGFG1, AGK, AGL, AGPS, AHCY, AHCYL1, AIDA, AIFM1, AIMP1, AIMP2, AIP, AK2, AKAP13, AKAP8L, AKR1A1, AKR1B1, AKR7A2, AKR7A3, AKR7L, AKT2, ALDH16A1, ALDH18A1, ALDH1B1,
ALDH4A1, ALDH6A1, ALDOA, ALDOC, AMDHD2, AMPD2, ANAPC7, ANKFY1, ANKRD44, ANP32A, ANP32B, ANP32CP, ANP32E, ANXA1, ANXA11, ANXA2, ANXA2P2, ANXA6, ANXA7, AP1B1, AP1G1, AP1G2, AP2A1, AP2A2, AP2B1,
AP2M1, AP3D1, AP3M1, APAF1, APBB1IP, APEH, APEX1, APIP, APOBEC3B, APOBEC3D, APOBEC3F, APOBEC3G, APOBEC3H, APPL1, APRT, AQR, ARCN1, ARF4, ARF6, ARFGEF1, ARHGAP1, ARHGAP15, ARHGAP17, ARHGAP25, ARHGAP4,
ARHGAP9, ARHGEF1, ARHGEF2, ARHGEF6, ARHGEF7, ARIH1, ARIH2, ARL6IP1, ARMC1, ARMC8, ARPC1A, ARPC1B, ARPC2, ARPC3, ARRB1, ATAD1, ATAD3A, ATAD3B, ATAD3C, ATE1, ATG12, ATIC, ATL3, ATM, ATP13A1,
ATP1A1, ATP2A2, ATP2A3, ATP2B4, ATP5MF, ATP6V1A, ATP6V1B2, ATP6V1C1, ATP6V1G1, ATRX, ATXN10, B2M, BAG2, BAX, BAZ1B, BCAS2, BCAT2, BCCIP, BCKDHB, BCL2L13, BCLAF1, BDH1, BIN1, BLMH, BMS1,
BOP1, BPHL, BPNT1, BPTF, BRCC3, BRD3, BRD4, BRIX1, BUB3, BYSL, C1QBP, CACYBP, CAD, CALR, CAMK1D, CAMK2D, CAND1, CANX, CAP1, CAPG, CAPN1, CAPN2, CAPN7, CAPNS1, CAPRIN1,
CAPZA1, CAPZA2, CAPZB, CARD11, CARS1, CASP1, CASP2, CASP4, CASP5, CASP6, CASP8, CASP9, CAST, CAT, CBFB, CBR1, CBR3, CBX1, CBX3, CBX5, CCDC25, CCDC97, CCNH, CCNK, CCT2,
CCT3, CCT4, CCT5, CCT6A, CCT7, CCT8, CD2AP, CD48, CD6, CD7, CD8A, CDC37, CDC42, CDC5L, CDC73, CDK11A, CDK11B, CDK5RAP3, CDK6, CDK9, CDKN2AIP, CEBPZ, CELF2, CENPV, CEP120,
CERT1, CFL1, CHCHD3, CHD1L, CHD4, CHERP, CHMP5, CHORDC1, CHUK, CHURC1, CHURC1-FNTB, CIAO1, CIAPIN1, CKAP5, CLIC1, CLNS1A, CLTB, CLTC, CMAS, CNBP, CNN2, CNOT1, CNP, COMMD4, COMT,
COPA, COPB1, COPB2, COPG2, COPS2, COPS3, COPS4, COPS5, COPS6, CORO1A, CORO1C, CORO7, COTL1, CPNE1, CPNE3, CPOX, CPSF1, CPSF2, CPSF3, CPSF4, CPSF6, CPT2, CRAT, CRIP1, CRIP2,
CRKL, CRLF3, CRNKL1, CRYL1, CRYZ, CS, CSDE1, CSE1L, CSK, CSNK2A2, CSRP1, CSTB, CSTF2, CSTF3, CTBP1, CTCF, CTNNBL1, CTR9, CTSB, CUL1, CUL2, CUL3, CUL4A, CWF19L1, CYC1,
CYFIP2, CYRIB, CYTH1, CZIB, DARS1, DARS2, DAXX, DAZAP1, DBNL, DBR1, DBT, DCPS, DCTN1, DCTN4, DCTN6, DCUN1D1, DCXR, DDAH2, DDB1, DDB2, DDI2, DDOST, DDX1, DDX17, DDX19A,
DDX21, DDX23, DDX24, DDX3X, DDX42, DDX46, DDX5, DDX50, DDX6, DECR1, DENR, DERA, DFFA, DGKA, DGKZ, DHRS4, DHRS4L1, DHRS4L2, DHRS7, DHX15, DHX30, DHX36, DHX37, DHX38, DHX9,
DIAPH1, DKC1, DNAJA1, DNAJA2, DNAJC17, DNAJC2, DNAJC7, DNM1L, DNM2, DNMT1, DOCK10, DOCK2, DOCK8, DOK1, DPF2, DPH2, DPP4, DPP9, DPYD, DPYSL2, DRAP1, DRG1, DRG2, DSTN, DTX3L,
DTYMK, DUS1L, DUS3L, DUT, DYNC1H1, DYNC1I2, DYNC1LI2, DYNLL2, DYNLT3, ECH1, ECHDC1, ECHS1, EDC3, EDC4, EEF1A1, EEF1A1P5, EEF1B2, EEF1D, EEF1E1, EEF1G, EEF2, EFTUD2, EHD1, EHD4, EIF1,
EIF1AD, EIF1AX, EIF1AY, EIF2A, EIF2AK2, EIF2B3, EIF2B5, EIF2S2, EIF2S3, EIF2S3B, EIF3A, EIF3B, EIF3C, EIF3CL, EIF3D, EIF3E, EIF3F, EIF3G, EIF3I, EIF3K, EIF3M, EIF4A1, EIF4A3, EIF4E, EIF4G1,
EIF4G2, EIF4H, EIF5, EIF5A, EIF5AL1, EIF5B, EIF6, ELAC2, ELAVL1, ELMO1, ELOF1, ELP3, EMG1, EML2, EML3, EML4, ENO1, ENO2, EPHX2, EPRS1, EPS15, ERAP1, ERP29, ERP44, ESD,
ESYT1, ESYT2, ETF1, ETFA, ETFB, ETHE1, EWSR1, EXOC1, EXOC2, EXOC4, EXOC5, EXOSC1, EXOSC10, EXOSC4, EXOSC5, EXOSC6, EXOSC7, EXOSC8, EXOSC9, EZR, FABP5, FABP5P3, FAM114A2, FAM120A, FAM91A1,
FARSB, FASN, FASTKD4, FBL, FBXO4, FCF1, FEN1, FERMT3, FHL1, FIBP, FKBP4, FKBP5, FLII, FLNA, FLNB, FMNL1, FN3KRP, FNBP1, FNTB, FRG1, FRYL, FTO, FTSJ3, FUBP1, FUBP3,
FUS, FXR1, FXR2, G3BP1, G6PD, GABPA, GADD45GIP1, GAK, GALE, GALK1, GALK2, GALM, GALT, GANAB, GAPDH, GAPVD1, GAR1, GART, GBE1, GBF1, GBP1, GBP2, GBP3, GBP5, GCDH,
GDI1, GDI2, GET3, GET4, GFPT1, GFUS, GGCT, GIMAP1, GIMAP4, GIMAP5, GIMAP7, GIT1, GIT2, GLIPR2, GLO1, GLOD4, GLRX3, GLS, GLUD1, GLUD2, GLYR1, GMDS, GMFG, GMIP, GMPPB,
GMPR2, GMPS, GNAI2, GNAI3, GNAS, GNB1, GNB1L, GNB2, GNE, GNL1, GNL3, GNPNAT1, GOLGA3, GOLPH3, GORASP2, GOSR1, GOT1, GOT2, GPI, GPS1, GPX1, GPX4, GRB2, GRHPR, GRK6,
GRWD1, GSDMD, GSK3A, GSK3B, GSPT1, GSR, GSS, GSTK1, GSTM4, GSTO1, GSTP1, GTF2E2, GTF2H1, GTF2H2, GTF2H2C, GTF2H2C_2, GTF2I, GTF3A, GTF3C1, GTF3C2, GTF3C5, GTPBP4, GYS1, HACL2, HADH,
HADHA, HADHB, HAGH, HARS1, HARS2, HBS1L, HCFC1, HDAC1, HDAC2, HDAC3, HDAC8, HDDC3, HDGF, HDHD3, HEATR1, HEATR5B, HECTD3, HECW1, HIBCH, HINT1, HK1, HK2, HMGB1, HMGB2, HMGCL,
HNRNPA0, HNRNPA1, HNRNPA1L2, HNRNPA1L3, HNRNPA2B1, HNRNPA3, HNRNPC, HNRNPCL1, HNRNPCL2, HNRNPCL4, HNRNPD, HNRNPF, HNRNPH1, HNRNPH2, HNRNPK, HNRNPL, HNRNPM, HNRNPR, HNRNPU, HNRNPUL2, HP1BP3, HPRT1, HSD17B10, HSD17B12, HSD17B4,
HSDL2, HSP90AA1, HSP90AA4P, HSP90AB1, HSP90AB3P, HSP90B1, HSP90B2P, HSPA1A, HSPA4, HSPA8, HSPA9, HSPD1, HSPH1, HTATSF1, HUWE1, IAH1, IARS1, IARS2, IDH1, IDH2, IDH3A, IDH3B, IDH3G, IFI35, IKBKB,
IKBKG, IKZF1, IL4I1, ILF2, ILF3, ILK, ILKAP, IMPA1, IMPDH1, IMPDH2, INPP1, INPP4A, INPP5D, INTS3, INTS5, INTS6, INTS9, IPO4, IPO5, IQGAP1, IQGAP2, IRAK4, IRF2BP2, IRF3, IRF5,
ISOC2, ITCH, ITGB2, ITK, ITPA, ITPKB, ITPR2, ITPRIP, IVNS1ABP, JMJD7, KARS1, KDM2A, KDSR, KHSRP, KIF2A, KIF5B, KLC1, KPNA6, KPNB1, KRR1, KRT1, LACTB, LAMP1, LANCL1, LAP3,
LAS1L, LASP1, LCK, LCP1, LDHA, LDHB, LEF1, LEMD3, LETM1, LGALS1, LHPP, LIG3, LIMD2, LIMS1, LMAN2, LMNB1, LMNB2, LNPEP, LONP1, LPCAT1, LPXN, LRBA, LRCH3, LRCH4, LRPPRC,
LRRC47, LRRC59, LRRFIP1, LSG1, LSM4, LSP1, LSS, LTA4H, LUC7L2, LUC7L3, LYAR, LYPLA1, LYPLA2, MACF1, MACROD1, MACROH2A1, MAD1L1, MAEA, MAP1S, MAP2K3, MAP4, MAP4K1, MAPK1, MAPK3, MAPKAPK2,
MAPKAPK3, MAPRE2, MARK2, MAT2A, MAT2B, MATR3, MAZ, MBNL1, MCCC1, MCCC2, MCM2, MCM3, MCM4, MCM5, MCM6, MCTS1, MDH1, MDH2, MDN1, ME2, MECR, MED20, MEMO1, MEN1, MEPCE,
METAP1, METAP2, MGST3, MIA3, MIF, MIOS, MIPEP, MLKL, MMAA, MMS19, MMUT, MNDA, MOGS, MON2, MPHOSPH10, MPI, MRI1, MRPL14, MRPL16, MRPL19, MRPL22, MRPL24, MRPL37, MRPL39, MRPL43,
MRPL45, MRPS11, MRPS17, MRPS18A, MRPS2, MRPS27, MRPS34, MRPS5, MRPS7, MRTO4, MSH2, MSH6, MSN, MTA2, MTAP, MTCH2, MTFMT, MTHFD1, MTIF2, MTMR1, MTMR12, MTMR3, MTPN, MVD, MVK,
MVP, MX1, MX2, MYBBP1A, MYH9, MYO18A, MYO1C, MYO1F, MYO1G, MYO5A, MYO9B, NAA10, NAA15, NAA16, NAA50, NAE1, NAGK, NAMPT, NANS, NAP1L1, NAP1L4, NAPA, NAPG, NARS1, NARS2,
NASP, NAT10, NBEAL2, NCBP1, NCK1, NCK2, NCKAP1L, NCOA5, NDRG1, NDRG3, NDUFA10, NDUFA11, NDUFA2, NDUFA7, NDUFA8, NDUFA9, NDUFAF4, NDUFB9, NDUFS1, NDUFS2, NDUFS6, NDUFV1, NECAP2, NEK7, NEK9,
NFATC2, NFKB1, NFKB2, NFKBIB, NHERF1, NHP2, NIBAN1, NIP7, NIPBL, NIPSNAP1, NIT1, NIT2, NME1, NME1-NME2, NME2, NME2P1, NMRAL1, NMT1, NMT2, NNT, NOAZFP, NOC2L, NOC3L, NOL10, NOL11,
NOL6, NOL7, NONO, NOP16, NOP2, NOP56, NOP58, NOSIP, NPEPPS, NPLOC4, NR2C2AP, NRBP1, NSF, NSMCE1, NSUN2, NSUN5, NSUN5P2, NT5C, NT5C2, NT5DC1, NUBP1, NUBP2, NUCLEOLIN, NUDCD1, NUDT2,
NUMA1, NUP107, NUP133, NUP155, NUP160, NUP205, NUP210, NUP214, NUP35, NUP37, NUP50, NUP54, NUP93, NUP98, NUTF2, NXF1, NXT2, OAS2, OAS3, OCIAD2, OGA, OGDH, OGT, OLA1, OPA1,
OPA3, OPTN, ORC3, ORC5, OSBPL8, OSBPL9, OSGEP, OSTC, OSTF1, OTUB1, OVCA2, OXCT1, OXSM, P4HB, PA2G4, PABPC4, PABPN1, PACSIN2, PAFAH1B1, PAFAH1B2, PAFAH1B3, PAICS, PAK2, PAN3, PAPOLA,
PAPSS1, PARK7, PARP1, PARP4, PBRM1, PCBP1, PCBP2, PCBP3, PCCB, PCID2, PCIF1, PCK2, PCNA, PDCD11, PDCD4, PDCD6IP, PDCL3, PDE12, PDHA1, PDHB, PDIA3, PDPR, PDS5A, PDS5B, PEBP1,
PES1, PFAS, PFKL, PFKP, PFN1, PGAM1, PGAM4, PGD, PGK1, PGK2, PGLS, PGM1, PGM2, PGM2L1, PGP, PHB1, PHF5A, PHF6, PHGDH, PHKB, PHPT1, PIK3CD, PIK3R1, PIK3R4, PIN1,
PIP4K2A, PITPNB, PITPNM1, PITRM1, PKN1, PLAA, PLCG1, PLEC, PLEK, PLEKHA2, PLEKHO2, PLSCR3, PML, PMM2, PMPCA, PMPCB, PMVK, PNKP, PNP, PNPO, POGZ, POLD1, POLG2, POLR1A, POLR1B,
POLR1F, POLR2B, POLR2C, POLR2G, POLR2I, PPA1, PPA2, PPIA, PPIB, PPIG, PPIL1, PPIL2, PPIL3, PPIP5K2, PPM1A, PPM1B, PPM1G, PPME1, PPP1CA, PPP1R11, PPP1R12A, PPP1R7, PPP2CA, PPP2R1A, PPP2R2A,
PPP2R2D, PPP2R5D, PPP3CB, PPP4C, PPP5C, PPP6C, PPP6R1, PQBP1, PRDX1, PRDX5, PRDX6, PREB, PREP, PREX1, PRKAA1, PRKAR1A, PRKAR2A, PRKCB, PRKCD, PRKCH, PRKCI, PRKCQ, PRKD2, PRKDC, PRKRA,
PRMT1, PRMT5, PRP4K, PRPF19, PRPF3, PRPF31, PRPF38A, PRPF38B, PRPF4, PRPF6, PRPF8, PRPS1, PRPS2, PRPSAP2, PSIP1, PSMA1, PSMA3, PSMA4, PSMA5, PSMA6, PSMA7, PSMB1, PSMB2, PSMB3, PSMC1,
PSMC2, PSMC3, PSMC5, PSMD1, PSMD11, PSMD12, PSMD13, PSMD14, PSMD2, PSMD3, PSMD4, PSMD5, PSMD7, PSMD8, PSMD9, PSME1, PSME2, PSMG2, PSPC1, PSTPIP1, PSTPIP2, PTCD3, PTEN, PTGES3, PTK2B,
PTPN1, PTPN23, PTPN6, PTPN7, PTPRC, PTPRF, PTRH1, PUF60, PUM2, PURA, PURB, PUS1, PWP1, PWP2, PXN, PYGB, PYHIN1, QDPR, QKI, QRICH1, RAB10, RAB14, RAB1A, RAB21, RAB2B,
RAB3GAP1, RAB3GAP2, RAB8A, RAB8B, RABGAP1, RABGAP1L, RABGGTA, RAC1, RAC2, RAD21, RAD50, RAE1, RAF1, RALBP1, RALY, RAN, RANBP1, RANBP2, RANGAP1, RAP1A, RAP1B, RAP1BL, RAP1GDS1, RAP2B, RARS1,
RASA1, RASA2, RASA3, RASAL3, RASSF2, RBBP4, RBBP5, RBBP7, RBBP9, RBCK1, RBKS, RBM12, RBM14, RBM14-RBM4, RBM17, RBM22, RBM25, RBM26, RBM28, RBM39, RBM4, RBX1, RCC1, RCC2, RCHY1,
RCSD1, RDH11, RECQL, REEP5, RELA, RFC2, RFC3, RFC5, RFTN1, RHOA, RHOF, RHOG, RHOT2, RIC8A, RIGI, RING1, RIPK1, RNASEH1, RNASEH2A, RNASEH2B, RNASEH2C, RNASEL, RNASET2, RNF114, RNF20,
RNF213, RNF31, RNF40, RNH1, RNMT, RNPEP, RO60, ROCK1, RPA1, RPA2, RPA3, RPAP3, RPL10A, RPL11, RPL12, RPL13A, RPL14, RPL17, RPL18, RPL18A, RPL22, RPL23, RPL24, RPL27A, RPL28,
RPL3, RPL30, RPL32, RPL34, RPL36, RPL36A, RPL36AL, RPL37, RPL37A, RPL37AP8, RPL4, RPL5, RPL7, RPL7A, RPL8, RPL9, RPLP0, RPLP0P6, RPLP1, RPN1, RPN2, RPRD1B, RPS11, RPS12, RPS14,
RPS15A, RPS16, RPS17, RPS2, RPS20, RPS21, RPS23, RPS25, RPS26, RPS26P11, RPS27, RPS27A, RPS28, RPS29, RPS3, RPS3A, RPS4X, RPS5, RPS6, RPS6KA1, RPS6KA3, RPS6KA5, RPS8, RPSA, RPSA2,
RRAGC, RRP1, RRP12, RRP1B, RRP7A, RRP7BP, RSL1D1, RSRC2, RUFY1, RUNX3, RUVBL1, RUVBL2, S100A11, SACM1L, SAE1, SAFB, SAFB2, SAMHD1, SAMM50, SAR1A, SARM1, SARS2, SART1, SART3, SBDS,
SBF1, SCRN2, SCYL1, SDHA, SDHB, SEC13, SEC23A, SEC23B, SEC23IP, SEC24B, SEC24C, SEC31A, SEC61A1, SEC61B, SEC62, SEH1L, SEPHS1, SERBP1, SERPINB6, SERPINB9, SETD3, SF1, SF3A2, SF3A3, SF3B1,
SF3B3, SF3B5, SFPQ, SFXN1, SGPL1, SH2D1A, SH3BP1, SH3KBP1, SHMT2, SIPA1, SKAP1, SKIC2, SKIC3, SKIC8, SKP1, SLC25A1, SLC25A11, SLC25A12, SLC25A20, SLC25A22, SLC25A5, SLC27A1, SLC3A2, SLC61A1, SLFN5,
SLK, SMAD2, SMARCA2, SMARCA4, SMARCA5, SMARCC1, SMARCC2, SMARCD2, SMC1A, SMC3, SMCHD1, SMS, SMU1, SMYD5, SND1, SNRNP200, SNRNP40, SNRNP70, SNRPB, SNRPC, SNRPD2, SNRPD3, SNRPE, SNRPF, SNX1,
SNX12, SNX2, SNX27, SNX6, SNX9, SOD1, SORD, SP100, SP110, SP140, SP140L, SPAG9, SPATA13, SPCS2, SPG21, SPTAN1, SPTBN1, SPTLC1, SPTLC2, SRM, SRP68, SRP72, SRP9, SRPK1, SRPK2,
SRPRB, SRRM1, SRRT, SRSF1, SRSF3, SRSF4, SRSF7, SRSF9, SSB, SSRP1, SSU72, ST13, ST13P4, ST13P5, STAG2, STAMBP, STAT1, STAT2, STAT3, STAT4, STAT5B, STAT6, STING1, STIP1, STK10,
STK24, STK38, STK39, STK4, STOML2, STRAP, STRN, STRN4, STT3B, STUB1, STX4, STXBP2, SUCLG1, SUGT1, SULT1B1, SUN2, SUPT16H, SUPT4H1, SUPT5H, SUPT6H, SURF1, SURF4, SYMPK, SYNCRIP, SYNE1,
TACO1, TAF12, TAGLN2, TAPBP, TARDBP, TARS1, TARS2, TATDN1, TBC1D10C, TBC1D15, TBC1D9B, TBCA, TBCB, TBCC, TBCD, TBCK, TBL1XR1, TBL2, TCEA1, TCERG1, TCF7, TCOF1, TCP1, TDP2, TECR,
TERF2, TEX10, TEX264, THEMIS, THG1L, THOC1, THOC2, THOC3, THOC5, THOC6, THOC7, THOP1, THUMPD1, THUMPD3, THYN1, TIAL1, TIMM50, TIPRL, TKT, TLN1, TM4SF4, TMED7, TMED7-TICAM2, TMEM209, TMX1,
TNFAIP8, TNPO1, TNPO2, TNPO3, TNRC6B, TOE1, TOMM34, TOP1, TOP2B, TOR1AIP1, TPI1, TPK1, TPM4, TPP2, TPR, TPRKB, TPT1, TPT1P8, TRAF2, TRAF3IP3, TRAFD1, TRAPPC10, TRAPPC9, TRIM25, TRIM28,
TRIM56, TRIP12, TRMT1, TRMT112, TRMT2A, TRRAP, TSFM, TSLIG3B, TSNAX, TTC1, TTC27, TTC38, TTC39C, TTLL12, TUBA1A, TUBA1B, TUBA1C, TUBA4A, TUBB, TUBGCP3, TWF2, TXN, TXNL1, TXNL4B, U2AF2,
UBA1, UBA2, UBA3, UBA52, UBA6, UBASH3B, UBE2D3, UBE2F, UBE2I, UBE2L3, UBE2L5, UBE2L6, UBE2O, UBE2Z, UBE3A, UBE4B, UBL5, UBR1, UBR2, UBR4, UBR5, UBTF, UBXN6, UCHL5, UFC1,
UGP2, UNC119, UNC119B, UNC13D, UNC45A, UPF1, UPF2, UPP1, UQCRC1, URB2, USP11, USP14, USP15, USP24, USP4, USP47, USP5, USP7, USP9X, UTP15, UTP18, VAPA, VARS1, VASP, VAT1,
VAV1, VCL, VCP, VCPIP1, VDAC1, VDAC2, VDAC3, VIM, VPS11, VPS13C, VPS16, VPS29, VPS33A, VPS35, VPS39, VPS41, VPS4A, VPS4B, VPS52, VPS72, VRK1, VTA1, WARS1, WBP2, WDR1,
WDR12, WDR26, WDR36, WDR43, WDR46, WDR55, WDR74, WDR81, WDR82, WIPF1, WIPI2, WRNIP1, XAB2, XPC, XPNPEP1, XPO1, XPO4, XPO5, XPO7, XPOT, XRCC1, XRCC5, XRCC6, XRN1, XRN2,
YARS1, YARS2, YTHDF3, YWHAE, YWHAG, YWHAH, YWHAQ, YWHAZ, YY1, ZAP70, ZBTB7A, ZC3H11A, ZC3H11B, ZC3HAV1, ZC3HC1, ZFP36L2, ZFPL1, ZMIZ2, ZMYND11, ZNF22, ZNF512, ZNF574, ZNFX1, ZRANB2, ZYX

Set: PMC9010637-mmc6.xlsx-5D-Figure 5D Gene Expression Zhou Et Al Application Of SP3-Rox To Identify Redox Changes During T Cell Maturation SP3
Study: PMC9010637
